GO term: cellular response to morphine
Species: Rattus norvegicus
Database: Gene Ontology annotations
Description: Any process that results in a change in state or activity of a cell (in terms of movement, secretion, enzyme production, gene expression, etc.) as a result of a morphine stimulus. Morphine is an opioid alkaloid, isolated from opium, with a complex ring structure.
Identifier: GO:0071315
Parent terms: is a response to morphine; is a cellular response to isoquinoline alkaloid
Aspect: biological process
Evidence codes: IDA direct assay; IEA electronic annotation; IEP expression pattern; ISO sequence orthology; ISS sequence or structural similarity

Genes annotated directly (9):
- Ppp1r9b (protein phosphatase 1, regulatory subunit 9B): involved in, ISS; IEA; ISO
- Atg7 (autophagy related 7): involved in, IEP PMID:23800874
- Ccl5 (C-C motif chemokine ligand 5): involved in, IEP PMID:20578038
- Aif1 (allograft inflammatory factor 1): involved in, IEP PMID:19176808
- RT1-Bb (RT1 class II, locus Bb): involved in, IEP PMID:14742686
- Oprm1 (opioid receptor, mu 1): involved in, IEA
- Adcy8 (adenylate cyclase 8): involved in, IDA PMID:16186630; ISS; IEA; ISO
- Kcnj6 (potassium inwardly-rectifying channel, subfamily J, member 6): involved in, IEP PMID:18178009
- Ptk2 (protein tyrosine kinase 2): involved in, IEP PMID:26821693
